IgG immunoglobulin transcytosis in epithelial cells mediated by FcRn immunoglobulin receptor
Homo sapiens, Gene Ontology annotations

The process of transporting IgG immunoglobulin, via transcytosis using the FcRn (also known as the neonatal Fc receptor; gene name FCGRT), from apical surface of an epithelial cell to the basolateral surface or vice versa depending on the location. This process is used for uptake of IgG from the milk in the gut in rodents, for transplacental transport of IgG from mother to embryo in humans, and for maintenance of a steady-state distribution of IgG across epithelial boundaries in general in adult mammals.

Identifier: GO:0002416
Synonyms: IgG antibody transcytosis in epithelial cells mediated by FcRn immunoglobulin receptor; IgG immunoglobulin transcytosis in epithelial cells mediated by neonatal immunoglobulin receptor
Parent terms: is a immunoglobulin transcytosis in epithelial cells
Aspect: biological process
Evidence codes: NAS non-traceable author statement

Genes annotated directly (1):
- FCGRT (Fc gamma receptor and transporter): involved in, NAS PMID:7964511
